Organism: Homo sapiens
Source: Gene Ontology annotations
Aspect: biological process
Evidence codes: IBA biological aspect of ancestor; IEA electronic annotation

Genes annotated directly (2):
- RHCG (Rh family C glycoprotein): involved in, IEA
- SLC71A1 (solute carrier family 71 member 1): involved in, IBA

GO term: ammonium excretion
The elimination of ammonium ions from an excretory cell.
Identifier: GO:0140734
Parent terms: is a excretion
